Myxoinflammatory Fibroblastic Sarcoma
Homo sapiens, Harmonizome dataset DisGeNET Gene-Disease Associations

Link: https://www.disgenet.org/browser/0/1/0/C1709103
Set type: disease
Association: gene-disease associations curated from genetic association studies
Measurement: genetic association by data aggregation from genome-wide association and other genetic association studies

Genes (8):
BRAF, CD68, FGF8, OGA, TGFBR3, TOM1L2, VGLL3, VIM
